Organism: Rattus norvegicus
Source: Gene Ontology annotations
Aspect: biological process
Evidence codes: IEA electronic annotation; IMP mutant phenotype; ISO sequence orthology

Genes annotated directly (10):
- Nags (N-acetylglutamate synthase): involved in, IEA; ISO
- Gls (glutaminase): involved in, ISO
- Grm2 (glutamate metabotropic receptor 2): acts upstream of or within, ISO
- Slc25a12 (solute carrier family 25 member 12): involved in, IMP PMID:19764902
- Slc7a11 (solute carrier family 7 member 11): acts upstream of or within, ISO
- Kctd7 (potassium channel tetramerization domain containing 7): involved in, IEA; ISO
- Nr1h4 (nuclear receptor subfamily 1, group H, member 4): acts upstream of positive effect, ISO
- Slc1a1 (solute carrier family 1 member 1): acts upstream of or within, ISO
- Acacb (acetyl-CoA carboxylase beta): involved in, IMP PMID:31709908
- Fmr1 (fragile X messenger ribonucleoprotein 1): involved in, IMP PMID:38378836

GO term: intracellular glutamate homeostasis
A homeostatic process involved in the maintenance of a steady state level of glutamate within a cell.
Identifier: GO:0090461
Synonyms: cellular glutamate homeostasis; glutamate homeostasis
Parent terms: is a intracellular amino acid homeostasis
